# transport vesicle membrane

Organism: Xenopus tropicalis
Source: Gene Ontology annotations
Aspect: cellular component
Evidence codes: IEA electronic annotation

The lipid bilayer surrounding a transport vesicle.

Genes annotated directly: located in, IEA (27):
cpe, cpn1, ece2, itpr1, itpr2, itpr3, kif1a, kif1b, pam, ptprn, ptprn2, rab11fip5, rph3al, scg3, slc17a5, slc30a5, slc30a8, sntb2, sorl1, spred2, syt10, syt3, syt6, syt9, sytl4,
tmem30a, vamp7

Further genes annotated to more specific terms (107):
- aftph (aftiphilin)
- amph (amphiphysin)
- ap1b1 (adaptor related protein complex 1 subunit beta 1)
- ap1g1 (adaptor related protein complex 1 subunit gamma 1)
- ap1g2 (adaptor related protein complex 1 subunit gamma 2)
- ap1m1 (adaptor related protein complex 1 subunit mu 1)
- ap1m2 (adaptor related protein complex 1 subunit mu 2)
- ap1s1 (adaptor related protein complex 1 subunit sigma 1)
- ap1s2 (adaptor related protein complex 1 subunit sigma 2)
- ap1s3 (adaptor related protein complex 1 subunit sigma 3)
- ap2b1 (adaptor related protein complex 2 subunit beta 1)
- atp6ap2 (ATPase, H+ transporting, lysosomal accessory protein 2)
- atp6v0a1 (ATPase, H+ transporting, lysosomal V0 subunit a1)
- atp6v0c (ATPase, H+ transporting, lysosomal 16kDa, V0 subunit c)
- atp6v1b2 (ATPase, H+ transporting, lysosomal 56/58kDa, V1 subunit B2)
- atp6v1g1 (ATPase, H+ transporting, lysosomal 13kDa, V1 subunit G1)
- atp6v1g2 (ATPase H+ transporting V1 subunit G2)
- atp6v1g3 (ATPase, H+ transporting, lysosomal 13kDa, V1 subunit G3)
- borcs5 (BLOC-1 related complex subunit 5)
- clta (clathrin light chain A)
- cltb (clathrin, light chain B)
- cltc (clathrin, heavy chain (Hc))
- cltcl1 (clathrin heavy chain like 1)
- dnm1l (dynamin 1-like)
- doc2a (double C2 domain alpha)
- dtnbp1 (dystrobrevin binding protein 1)
- gosr2 (golgi SNAP receptor complex member 2)
- lamp5 (lysosomal associated membrane protein family member 5)
- LOC100491292 (circularly permutated Ras protein 1)
- LOC100497338 (synaptotagmin-1)
- LOC101732756
- mctp1 (multiple C2 domains, transmembrane 1)
- mctp2 (multiple C2 domains, transmembrane 2)
- otof (otoferlin)
- pdcd6 (programmed cell death 6)
- pef1 (penta-EF-hand domain containing 1)
- phaf1 (phagophore assembly factor 1)
- ptprd (protein tyrosine phosphatase receptor type D)
- rassf10 (Ras association (RalGDS/AF-6) domain family (N-terminal) member 10)
- rph3a (rabphilin 3A)
- sar1a (secretion associated, Ras related GTPase 1A)
- sar1b (secretion associated, Ras related GTPase 1B)
- scamp5 (secretory carrier membrane protein 5 gene 1)
- scap (SREBF chaperone)
- sec13 (SEC13 homolog, nuclear pore and COPII coat complex component)
- sec16b (SEC16 homolog B, endoplasmic reticulum export factor)
- sec22b (SEC22 homolog B, vesicle trafficking protein)
- sec23a (Sec23 homolog A, COPII coat complex component)
- sec23b (Sec23 homolog B, COPII coat complex component)
- sec24a (SEC24 homolog A, COPII coat complex component)
- sec24b (SEC24 homolog B, COPII coat complex component)
- sec24c (SEC24 homolog C, COPII coat complex component)
- sec24d (SEC24 homolog D, COPII coat complex component)
- sec31a (SEC31 homolog A, COPII coat complex component)
- sec31b (SEC31 homolog B, COPII coat complex component)
- sema4c (semaphorin 4C)
- septin8 (septin 8)
- slc17a6 (solute carrier family 17 member 6)
- slc17a7 (solute carrier family 17 (vesicular glutamate transporter), member 7)
- slc17a8 (solute carrier family 17 (vesicular glutamate transporter), member 8)
- slc18a1 (solute carrier family 18 member A1)
- slc18a1.3 (solute carrier family 18 member A1 gene 3)
- slc18a1.4 (solute carrier family 18 member A1 gene 4)
- slc18a1.5 (solute carrier family 18 member A1 gene 5)
- slc18a1.7 (solute carrier family 18 member A1 gene 7)
- slc18a1.8 (solute carrier family 18 member A1 gene 8)
- slc18a2 (solute carrier family 18 member A2)
- slc18a3 (solute carrier family 18 (vesicular acetylcholine transporter), member 3)
- slc30a3 (solute carrier family 30 (zinc transporter), member 3)
- slc9b2 (solute carrier family 9 member B2)
- snapin (SNAP-associated protein)
- snca (synuclein alpha)
- srebf1 (sterol regulatory element binding transcription factor 1)
- srebf2 (sterol regulatory element binding transcription factor 2)
- stx12 (syntaxin 12)
- stx1a (syntaxin 1A)
- sv2a (synaptic vesicle glycoprotein 2A)
- sv2b (synaptic vesicle glycoprotein 2B)
- sv2c (synaptic vesicle glycoprotein 2C)
- svop (SV2 related protein)
- syn1 (synapsin I)
- syn2 (synapsin II)
- syn3 (synapsin III)
- syndig1 (synapse differentiation inducing 1)
- syngr3 (synaptogyrin 3)
- syngr4 (synaptogyrin 4)
- synpr (synaptoporin)
- synrg (synergin, gamma)
- syp (synaptophysin)
- sypl1 (synaptophysin-like 1)
- sypl2 (synaptophysin like 2)
- syt1 (synaptotagmin 1)
- syt12 (synaptotagmin 12)
- syt13 (synaptotagmin 13)
- syt2 (synaptotagmin 2)
- syt5 (synaptotagmin 5)
- syt7 (synaptotagmin 7)
- syt8 (synaptotagmin 8)
- tmed7 (transmembrane p24 trafficking protein 7)
- tmem163 (transmembrane protein 163)
- unc13a (unc-13 homolog A)
- unc13b (unc-13 homolog B)
- unc13c (unc-13 homolog C)
- uso1 (USO1 vesicle transport factor)
- vma21 (VMA21, vacuolar ATPase assembly factor)
- vti1a (vesicle transport through interaction with t-SNAREs 1A)
- vti1b (vesicle transport through interaction with t-SNAREs 1B)

Identifier: GO:0030658
Synonyms: constitutive secretory pathway transport vesicle membrane
Parent terms: is a cytoplasmic vesicle membrane; is a bounding membrane of organelle; part of transport vesicle
Child terms with annotated genes: ER to Golgi transport vesicle membrane (26); trans-Golgi network transport vesicle membrane (17); exocytic vesicle membrane (68)
